Polo-like kinase 4 (PLK4)
Therapeutic Target Database, literature-reported target

Gene: PLK4
Synonyms: Serine/threonine-protein kinase Sak; Serine/threonine-protein kinase PLK4; Serine/threonine-protein kinase 18; STK18; SAK; PLK-4
Class: Kinase
EC number: EC 2.7.11.21
Function: Able to trigger procentriole formation on the surface of the parental centriole cylinder, leading to the recruitment of centriole biogenesis proteins such as SASS6, CENPJ/CPAP, CCP110, CEP135 and gamma-tubulin. When overexpressed, it is able to induce centrosome amplification through the simultaneous generation of multiple procentrioles adjoining each parental centriole during S phase. Phosphorylates 'Ser-151' of FBXW5 during the G1/S transition, leading to inhibit FBXW5 ability to ubiquitinate SASS6. Its central role in centriole replication suggests a possible role in tumorigenesis, centrosome aberrations being frequently observed in tumors. Also involved in deuterosome-mediated centriole amplification in multiciliated that can generate more than 100 centrioles. Also involved in trophoblast differentiation by phosphorylating HAND1, leading to disrupt the interaction between HAND1 and MDFIC and activate HAND1. Phosphorylates CDC25C and CHEK2. Required for the recruitment of STIL to the centriole and for STIL-mediated centriole amplification. Serine/threonine-protein kinase that plays a central role in centriole duplication.

Drugs by highest clinical status
Phase 2: CFI-400945 (inhibitor)
Investigative: XMD8-92 (inhibitor)
